# Mnx1 (motor neuron and pancreas homeobox 1)

Organism: Mus musculus
Source: TransmiR v3, ChIP-seq

Level 1: binding at a predicted promoter (2):
- mmu-mir-101c
- mmu-mir-6236
